positive regulation of interleukin-17-mediated signaling pathway
Rattus norvegicus, Gene Ontology annotations

Any process that activates or increases the frequency, rate or extent of interleukin-17-mediated signaling pathway.

Identifier: GO:1903883
Synonyms: positive regulation of IL-17-mediated signaling pathway; positive regulation of IL-17-mediated signalling pathway; positive regulation of interleukin-17-mediated signalling pathway; up regulation of IL-17-mediated signaling pathway; up regulation of IL-17-mediated signalling pathway; up regulation of interleukin-17-mediated signaling pathway
Parent terms: is a positive regulation of cytokine-mediated signaling pathway; is a regulation of interleukin-17-mediated signaling pathway
Regulates: positively regulates interleukin-17-mediated signaling pathway
Aspect: biological process
Evidence codes: ISO sequence orthology

Genes annotated directly (1):
- Trim32 (tripartite motif-containing 32): acts upstream of or within, ISO
